# negative regulation of JNK cascade

Organism: Danio rerio
Source: Gene Ontology annotations
Aspect: biological process
Evidence codes: IBA biological aspect of ancestor; IDA direct assay; IEA electronic annotation; IMP mutant phenotype

Any process that stops, prevents, or reduces the frequency, rate or extent of signal transduction mediated by the JNK cascade.

Genes annotated directly (2):
- aida (axin interactor, dorsalization associated): acts upstream of or within, IDA PMID:17681137; IMP PMID:17681137 | involved in, IMP PMID:17681137
- dusp10 (dual specificity phosphatase 10): involved in, IBA; IEA

Genes annotated directly: involved in, IBA (4):
- dact1 (dishevelled binding antagonist of beta catenin 1)
- klhl31 (kelch like family member 31)
- klhl43 (kelch-like family member 43)
- si:dkey-175m17.7 (si:dkey-175m17.7)

Identifier: GO:0046329
Synonyms: down regulation of JNK cascade; down-regulation of JNK cascade; downregulation of JNK cascade
Parent terms: is a negative regulation of MAPK cascade; is a regulation of JNK cascade
Regulates: negatively regulates JNK cascade
Child terms with annotated genes: negative regulation of JUN kinase activity (1)
